# lef1

Organism: Homo sapiens
Source: Harmonizome dataset GeneRIF Biological Term Annotations
Set type: biological term
Association: gene-biological term associations from literature-supported statements describing functions of genes
Measurement: association by literature curation

lymphoid enhancer-binding factor 1. This gene encodes a transcription factor belonging to a family of proteins that share homology with the high mobility group protein-1. The protein encoded by this gene can bind to a functionally important site in the T-cell receptor-alpha enhancer, thereby conferring maximal enhancer activity. This transcription factor is involved in the Wnt signaling pathway, and it may function in hair cell differentiation and follicle morphogenesis. Mutations in this gene have been found in somatic sebaceous tumors. This gene has also been linked to other cancers, including androgen-independent prostate cancer. Alternative splicing results in multiple transcript variants. [provided by RefSeq, Oct 2009] (NCBI Entrez Gene Database, 51176)

Genes (40):
SPP1 BCL9 HOXB9 SNAI2 CTNNB1 SOX9 BIRC2 MIR218-2 MMP7 WNT3A CBY1 CTNNAL1 VDR CDH1 DACT1 CELF2 LEF1 TCF7L2 PITX2 DSG4 CHGA WNT1 KRT31 IDO1 TCF3
HNF1A HCLS1 HIPK2 TFAP2A UTP3 IGF1R AGFG1 MIR449A HGF MITF CYLD TP63 ELANE MIR218-1 BIRC3
